GO term: positive regulation of phospholipase C/protein kinase C signal transduction
Species: Mus musculus
Database: Gene Ontology annotations
Description: Any process that activates or increases the frequency, rate or extent of phospholipase C/protein kinase C signal transduction.
Identifier: GO:0141214
Synonyms: positive regulation of PLC/PKC signal transduction
Parent terms: is a positive regulation of intracellular signal transduction
Regulates: positively regulates phospholipase C/protein kinase C signal transduction
Aspect: biological process
Evidence codes: IEA electronic annotation; ISO sequence orthology

Genes annotated directly (3):
- Ccr7 (C-C motif chemokine receptor 7): involved in, IEA; ISO
- Abl1 (Abl proto-oncogene 1, non-receptor tyrosine kinase): involved in, IEA; ISO
- Ptger1 (prostaglandin E receptor 1 (subtype EP1)): involved in, ISO; IEA

Genes annotated directly: involved in, ISO (5):
Arhgap6, Ccl21a, Ccl19, Adra1a, Ccl21b
